Organism: Xenopus tropicalis
Source: Gene Ontology annotations
Aspect: biological process
Evidence codes: ISS sequence or structural similarity

Genes annotated directly (1):
- larp7 (La ribonucleoprotein domain family member 7): acts upstream of or within, ISS

GO term: U6 2'-O-snRNA methylation
The posttranscriptional addition a methyl group to the 2'-oxygen atom of a nucleotide residue in an U6 snRNA molecule.
Identifier: GO:1990438
Parent terms: is a snRNA 2'-O-methylation
